microRNA set: GO0060206 estrous cycle phase
Species: Homo sapiens
Database: miEAA, miRWalk GO mature

microRNAs (22):
- hsa-miR-193b-3p
- hsa-miR-34a-5p
- hsa-miR-30c-5p
- hsa-miR-200b-3p
- hsa-miR-1-3p
- hsa-miR-222-3p
- hsa-miR-155-5p
- hsa-miR-31-5p
- hsa-miR-9-5p
- hsa-miR-30a-5p
- hsa-miR-148a-3p
- hsa-miR-10a-5p
- hsa-let-7d-5p
- hsa-miR-328-3p
- hsa-miR-335-5p
- hsa-miR-26b-5p
- hsa-miR-125b-5p
- hsa-miR-21-5p
- hsa-miR-208a-3p
- hsa-let-7b-5p
- hsa-miR-148b-3p
- hsa-miR-196a-5p
